Gene list: musculoskeletal pain
Species: Homo sapiens
Database: Harmonizome dataset GAD Gene-Disease Associations
Description: disease cluster belonging to disease group other (Genetic Association Database)
Set type: disease
Association: gene-disease associations curated from genetic association studies
Measurement: genetic association by data aggregation from genome-wide association and other genetic association studies

Genes (7):
CRH, CRHBP, CRHR1, MC2R, NR3C1, POMC, SERPINA6
